Gene set: PMC3640917 F4
Species: Homo sapiens
Database: Enrichr library PFOCR Pathways 2023
Study: PMC3640917
Set type: genes read from a pathway figure of a published paper
Resource: https://pfocr.wikipathways.org/

Genes (9):
TRAF2, DIABLO, FAS, TANK, TBK1, BID, TNF, TRADD, FADD
